# PLAGL2 (PLAG1 like zinc finger 2)

Organism: Homo sapiens
Source: ChEA3 tissue library, innate immunity
Content: genes co-expressed with the factor in samples of this tissue

Co-expressed genes (300):
SLC9A8 B4GALT5 ZC3H12A SIK3 MTF1 RELA PNRC1 NFKB2 NAMPT TNIP1 DCP1A ELK1 GRAMD1A TNFAIP3 TRAF3IP2 TNIP3 BCL3 MAMLD1 ADORA2A TNFAIP2 TP53INP2 SOD2 PIM3 TAF1C STAT4
ELOVL7 ANKLE2 TRAF1 PRPF3 HIVEP2 ATXN7L1 GPR132 TICAM1 ADGRE2 HS3ST3B1 SBNO2 MLLT6 TJAP1 SLAMF7 PSTPIP2 CD44 LIMK2 ZHX2 RNF19B ELL IL15RA FNDC3B RP11-8H2.1 RFFL EZH2
GCH1 DTX2P1 PFKFB3 FKRP PML NOCT IRAK2 REXO1 DNAJB6 CASP5 PTPN1 SPATA2 SOCS3 UBE2Z KLF9 AQP9 RAPGEF2 RHBDF2 LCP2 STK26 TRIP10 CCNK ICAM1 MEFV ZNFX1
TMEM185B TNFAIP8 NECTIN2 CD274 WTAP LAMB3 TRIM25 TP53BP2 CANT1 MGAM G0S2 SGPP2 TBC1D22B FSD1L DRAM1 SLC2A6 ELF4 BMP6 BAZ1A CDC42EP2 GTPBP2 CLK2 ABTB2 IL7 R3HDM4
LILRB2 XBP1 ACSL1 NFKB1 NBPF8 OASL SMURF1 TMEM63B IL1RN RP11-274B21.4 IL4R TRGC1 YRDC GMEB2 MED15 EHD1 PAXIP1 CFLAR RBBP8 PLSCR1 DENND5A ZNRF2 CCL4 N4BP1 ADGRE1
HELZ2 SLC25A28 ACVR1B ARHGEF2 SIAH2 TDRD7 SAV1 FUT4 RP11-274B21.3 WBP4 BRPF3 TRIM56 GS1-114I9.3 RBM22 PTPN2 NFKBIA SAMD4B GTPBP1 DTX2 DHX58 PPP1R15B CH17-472G23.4 PTGIR RIPK1 DESI1
BTN2A1 ABI1 ADA PANX1 LITAF SLC41A2 PELI1 EPG5 CYRIA DCUN1D3 HERC6 TMEM106A UNK KCNK5 TJP2 ZNF513 GBP2 AMPD3 ST3GAL4 PTGS2 ZC3H3 MASTL PPP3CC CRTC2 MAP3K8
KRT8P31 LRP12 SLCO4A1 CDK16 CR1L SLCO3A1 PLAGL1 SMIM3 N4BP2L1 SMG9 IMPDH1P10 IL10 IFIH1 SLC43A3 ARL5B CCL5 NDST2 DOT1L PRDM8 RUNX1 RHOU ACOD1 ARID5A HMGN2P46 GJB2
CMPK2 TRIM26 IFIT1P1 RP11-528A10.1 DYRK3 CASP4 RAP2C MX2 SHFL RP11-274B21.2 BAZ2A NBN RIN2 FIZ1 RP11-12A2.1 IL27 CDK9 IL2RA YBX3 STK17A MCTP1 CD40 BCL2A1 TNFAIP6 MCOLN2
ELMO2 ZC3HAV1 PDGFRL SOCS1 IL15 PHF11 MSC STX5 B4GALT1 SP2 IL10RA PTGES3P1 PPP1R18 STOM CNOT3 MB21D2 PTX3 AC112198.1 RIGI TNFSF9 ZMIZ2 DDX60L SF3B4 CCDC174 MAML2
DENND4A TMEM39A TMEM217 PDSS1 LYN LSS CCM2L CLCF1 PATL1 SUSD6 IL1B CYP21A2 DBF4B CCNJ STAT5A ATP10A UBE2E1 NEURL3 IL1R1 CGAS ATXN7L2 KMT2B ITPKC FAM186B TBC1D30
ZC3H4 MICALL1 BACH1 RBM7 BLZF1 SERPINB9 ZNF200 HIVEP1 ZNF598 IL7R ARHGEF11 IFI44 RNF31 RILPL2 WI2-1896O14.1 ERO1B NFE2L2 APOL6 LRRC32 BATF2 CDKN2B MBD6 CYLD ZNF277 STRIP2
